Gene set: pyrimidine nucleoside salvage
Species: Homo sapiens
Database: Harmonizome dataset GO Biological Process Annotations 2015
Description: Any process that generates a pyrimidine nucleoside, one of a family of organic molecules consisting of a pyrimidine base covalently bonded to a sugar ribose, from derivatives of it, without de novo synthesis. (Gene Ontology, GO_0043097)
Link: http://amigo.geneontology.org/amigo/term/GO:0043097
Set type: biological process

Genes (10):
- CDA (cytidine deaminase)
- DCK (deoxycytidine kinase)
- TK1 (thymidine kinase 1)
- TK2 (thymidine kinase 2)
- TYMP (thymidine phosphorylase)
- UCK1 (uridine-cytidine kinase 1)
- UCK2 (uridine-cytidine kinase 2)
- UCKL1 (uridine-cytidine kinase 1 like 1)
- UPP1 (uridine phosphorylase 1)
- UPP2 (uridine phosphorylase 2)
